Set: ddah
Species: Homo sapiens
Database: Harmonizome dataset GeneRIF Biological Term Annotations
Set type: biological term
Association: gene-biological term associations from literature-supported statements describing functions of genes
Measurement: association by literature curation

Genes (7):
- ADIPOQ (adiponectin, C1Q and collagen domain containing)
- DDAH1 (dimethylarginine dimethylaminohydrolase 1)
- NOS3 (nitric oxide synthase 3)
- TNF (tumor necrosis factor)
- DDAH2 (DDAH family member 2, ADMA-independent)
- FPGS (folylpolyglutamate synthase)
- VEGFA (vascular endothelial growth factor A)
